Disease: developmental and epileptic encephalopathy 55
Species: Rattus norvegicus
Database: Alliance of Genome Resources disease annotations
Description: A developmental and epileptic encephalopathy characterized by onset in the first weeks or months of life of refractory seizures, profoundly impaired intellectual development, absent speech, spastic quadriplegia, and dyskinetic movements that has material basis in homozygous or compound heterozygous mutation in the PIGP gene on chromosome 21q22.
Identifier: DOID:0080283
Synonyms: DEE55; early infantile epileptic encephalopathy 55; EIEE55; glycosylphosphatidylinositol biosynthesis defect 14; GPIBD14; PIGP-related condition
Parent terms: is a early infantile epileptic encephalopathy; is a autosomal recessive disease; is a developmental and epileptic encephalopathy; is a Glycosylphosphatidylinositol Deficiency
Evidence codes: IEA electronic annotation

Associated genes (1):
- Pigp (phosphatidylinositol glycan anchor biosynthesis, class P): implicated via orthology, IEA based on PIGP (Hsa)
